Organism: Xenopus tropicalis
Source: Gene Ontology annotations
Aspect: biological process
Evidence codes: IBA biological aspect of ancestor

Genes annotated directly (1):
- golga5 (golgin A5): involved in, IBA

GO term: retrograde transport, vesicle recycling within Golgi
The retrograde movement of substances within the Golgi, mediated by COP I vesicles. Cis-Golgi vesicles are constantly moving forward through the Golgi stack by cisternal progression, eventually becoming trans-Golgi vesicles. They then selectively transport membrane and luminal proteins from the trans- to the medial-Golgi while leaving others behind in the trans-Golgi cisternae; similarly, they selectively move proteins from the medial- to the cis-Golgi.
Identifier: GO:0000301
Synonyms: retrograde (vesicle recycling within Golgi) transport
Parent terms: is a intra-Golgi vesicle-mediated transport
